# mitotic prophase

Organism: Drosophila melanogaster
Source: FlyBase phenotype annotations (phenotypic class, or the anatomical structure affected)

Genes whose perturbation gives this phenotype (2):
- CycB (Cyclin B): CycB<+t10> (maternal effect) PMID:14681192; CycB<unspecified> (maternal effect) PMID:14681192
- Myb (Myb oncogene-like): Myb<2> PMID:11807028
